Organism: Drosophila melanogaster
Source: FlyBase phenotype annotations (phenotypic class, or the anatomical structure affected)
Aspect: phenotypic class

Genes whose perturbation gives this phenotype (26):
- amn (amnesiac): amn<28A> PMID:19995327; amn<1> PMID:19995327; amn<X8> PMID:19995327
- biz (bizarre): biz<SB8> (adult stage) PMID:17081265
- CCKLR-17D1 (Cholecystokinin-like receptor at 17D1): CCKLR-17D1<Δ1> (larval stage) PMID:37310871; CCKLR-17D1<Δ3> (larval stage) PMID:37310871; CCKLR-17D1<Δ2> (larval stage) PMID:37310871
- CCKLR-17D3 (Cholecystokinin-like receptor at 17D3): CCKLR-17D3<Δ3> (larval stage) PMID:37310871; CCKLR-17D3<Δ2> (larval stage) PMID:37310871; CCKLR-17D3<Δ1> (larval stage) PMID:37310871
- CG11951 (uncharacterized protein): CG11951<f00339> (third instar larval stage) PMID:25891934
- CG15515 (uncharacterized protein): vul<KO> (larval stage) PMID:41045928
- Dsk (Drosulfakinin): Dsk<sk1> (larval stage) PMID:37310871
- Gr28b (Gustatory receptor 28b): Gr28b<MB03888> (larval stage) PMID:27749829
- ham (hamlet): ham<unspecified> (third instar larval stage) PMID:25891934
- Ilp7 (Insulin-like peptide 7): Ilp7<1> (larval stage) PMID:28604684
- Khc (Kinesin heavy chain): Khc<KO.mutA> (third instar larval stage) PMID:27512046
- nob (no bridge): nob<KS49> (adult stage) PMID:17081265
- pain (painless): pain<EP2451> PMID:19995327; pain<EP2251> PMID:19995327; pain<EP2251> (recessive) PMID:12705873; 13 more
- Piezo (piezo): Piezo<KO> (third instar larval stage) PMID:25457610; Piezo<KO> (third instar larval stage) PMID:25456135
- ppk (pickpocket): ppk<Δ5> (third instar larval stage) PMID:25456135; ppk<ESB> (third instar larval stage) PMID:23033486; ppk<Δ16> (larval stage) PMID:41045928
- ppk26 (pickpocket 26): ppk26<1> (larval stage) PMID:41045928; ppk26<Gal4> (third instar larval stage) PMID:25457610; ppk26<1> (third instar larval stage) PMID:25457610; 1 more
- ppk30 (pickpocket 30): ppk30<MI10852> (recessive, third instar larval stage) PMID:30675754
- RluA-1 (RluA pseudouridine synthase 1): RluA-1<del-HDR> (larval stage) PMID:33028630
- RluA-2 (RluA pseudouridine synthase 2): RluA-2<del-HDR> (larval stage) PMID:33028630; RluA-2<del-FRT> (larval stage) PMID:33028630
- sNPF (short neuropeptide F precursor): sNPF<c00448> (larval stage) PMID:28604684; sNPF<MI01807> (larval stage) PMID:28604684
- subdued (subdued): subdued<Δ5265> (larval stage, recessive) PMID:25505177
- tau (tau): tau<KO> (adult stage) PMID:31488613; tau<MI03440> (adult stage) PMID:31488613
- Tk (Tachykinin): Tk<EY20174> (early third instar larval stage, recessive, conditional) PMID:26575288; Tk<Δ1C> (early third instar larval stage, recessive, conditional) PMID:26575288
- TkR99D (Tachykinin-like receptor at 99D): TkR99D<MB09356> (early third instar larval stage, recessive, conditional) PMID:26575288; TkR99D<f02797> (early third instar larval stage, recessive, conditional) PMID:26575288
- TrpA1 (Transient receptor potential cation channel A1): TrpA1<1> (adult stage, recessive) PMID:25505177; TrpA1<1> PMID:27761115; TrpA1<GD2375> (larval stage) PMID:22347718; 7 more
- Ypel (Yippee-like): Ypel<KO> (larval stage) PMID:32461240; Ypel<T1-6> (larval stage) PMID:32461240; Ypel<T1-8> (larval stage) PMID:32461240

Phenotype: abnormal pain response
Phenotype that is any abnormality in response to pain (GO:0048265). 'response to pain' is defined as: 'Any process that results in a change in state or activity of a cell or an organism (in terms of movement, secretion, enzyme production, gene expression, etc.) as a result of a pain stimulus. Pain stimuli cause activation of nociceptors, peripheral receptors for pain, include receptors which are sensitive to painful mechanical stimuli, extreme heat or cold, and chemical stimuli.'
Identifier: FBcv:0000393
Synonyms: pain response defective
Parent terms: is a abnormal stress response
